Organism: Homo sapiens
Source: ChEA3 tissue library, urinary
Content: genes co-expressed with the factor in samples of this tissue

Co-expressed genes (300):
FGF23, GMFB, PRRG3, NEUROD2, NCALD, KCNJ2, RP11-38O23.4, KCNJ3, RPSAP48, MAFF, LRRC69, RPS6KA6, SINHCAFP3, NPM1P40, PCDHGA10, TNFSF13B, NEUROD1, RP11-179A10.2, ZC3H13, HEPACAM, SHOX, RSF1, RP11-261B23.2, RTF1, PLEKHA3,
HMGB1P20, RBM17P4, FLVCR1, RP11-324H7.1, TAF3, MPHOSPH8, DYNC2I1, RP11-290O12.1, ARID4B, BMPR1B, EFNA5, CTD-2062F14.2, SLC60A2P1, TTF1, RP11-758N13.3, MLLT3, CWF19L2, RBM25, ATAD3C, LCMT2, UTP14C, LRRIQ1, RP5-928E24.4, SLITRK4, RP11-113I24.1,
ZPR1, RP11-213G2.5, RP11-154D6.2, NBPF14, RP11-305B6.1, UPF3A, RP11-85L21.5, ESF1, UPF3B, RBP1, NEMF, CWC25, NABP1, TERF2IP, LPAR4, CAMK2B, TERF1P5, TCEAL5, HOXC9, BEX1, RPS7P12, RPL3P4, SCYL3, RP11-213G2.3, RGS16,
RPL7P24, MNS1, WBP4, MFAP1P1, RP11-374M1.9, HRC, SYF2, NBPF20, ZNF680P1, CTC-535M15.1, PRPF38AP2, RPS3AP30, RPL27AP8, CNNM2, RP11-566F5.2, RP11-436P7.2, AC136352.2, AC019129.1, LYPD4, POTEA, RP11-124D9.1, ARGLU1, QRSL1P2, RP11-507K13.4, HMGN1P15,
KB-67B5.12, OR7E163P, MED19, RP1-212G6.4, RPL37AP1, PHF14, WBP1LP8, SLC25A38P1, NBPF10, TMEM14DP, RP11-15H20.2, FGFR3P6, CTC-303L1.1, RPL7P21, RP11-170L3.5, AC073055.2, BICD1P1, LUC7L3, YME1L1P1, PARD6B, FANCD2P2, RP11-15P13.1, CH507-210P18.3, THAP12P8, CTC-463N11.1,
ZNF663P, SLTM, RP11-420K14.1, DNAJC1, FAM133B, CTC-308K20.3, RP11-160C18.5, ANKRD26, RP5-994D16.11, RPSAP65, XPA, KRT18P65, SLC25A5P3, COA8, CTC-563A5.4, MTATP6P27, RPL21P10, CDK11A, CTD-2290P7.1, RP11-157D18.2, RPL7AP71, NBPF19, RP11-757H14.2, PIP5K1P2, RPL5P20,
RP9, PHAX, PDCD7, CIRSR, ARID4A, RPS2P35, RP11-358L22.2, HNRNPA1P32, EIF3LP1, YTHDC1, TOPORS, PNN, ZMYM5, FAM133CP, RNF168, RBBP6, CADM1, CFDP1, RP11-560B16.5, RP13-228J13.6, XRCC6P3, AC002519.6, TCF25, OSTCP2, REST,
ZNF454, KAT6B, RP11-478B9.3, H3P44, TWF1P1, RP11-445N18.3, PCMTD1P2, RPL9P28, ACTL7A, RP11-300D11.3, RP11-182N22.7, FOXP1, RIC8B, ATRX, SOX4, CHCHD2P9, SRP68P2, RP11-175E9.2, PRPS1L1, KMT5B, ZRSR2P1, GGNBP2, RP11-351I21.7, COL9A1, UBE3AP2,
RP11-249L21.4, RP11-332G1.1, DCD, RPL21P110, RP11-118F2.2, CCDC112, RPL5P18, RP11-248J23.5, RP11-317N8.4, SLC35G3, GXYLT1, HNRNPABP1, RP11-631M6.2, RP11-354K4.1, ZNF519P3, FAM231B, ZNF326, ERICH1, TCEAL2, SFSWAP, PRPF38B, KIF3A, ANKRD11, SELENOH, CWC27,
PNISR, ZFP82, HSPA8P4, ZNF280B, RBM17, CTD-2319I12.3, RP5-1106H14.1, RSBN1L, TMTC3, ING3, BRD3, CSPP1, CTD-3236F5.1, PPIL4, STAG2, E2F6P3, RP11-613H2.2, CTD-2272G21.2, RP11-565J7.1, SALL1P1, VDAC1P1, ZNF830, DDX46, RP11-476B13.2, RP11-24B13.2,
SMAD5, EID1, NAA16, IWS1, CTBP2P4, BOD1L1, SEPTIN6, RBMXP2, RPL12P4, PAICSP5, CCDC191, WIZP1, AC004019.10, DNMT3A, CCDC82, HOXC8, PBDC1, RPSAP52, USP42, NPM1P27, RP11-484L7.1, RPS15AP36, POLR1C, GPM6A, RP11-157G21.2,
LYPD1, RHOXF2B, CTC-559E9.12, ARHGAP19-SLIT1, SPCS2P3, CD47, CCDC34, SPCS2, AC010878.3, LUC7L, RBM22, UBXN4, ZNF734P, HSPA8P11, VTI1BP2, LL0XNC01-221F2.2, BTBD9, NOVA1, PDGFA, PHACTR1, RPL5P9, DHX36, BMPR1AP2, SRFBP1, RPL21P18

Transcription factor: ZNF302 (zinc finger protein 302)
